Compound: Cladribine
Species: Homo sapiens
Database: DSigDB
Evidence: PubChem bioassay activity

Targets (11):
- APP (amyloid beta precursor protein)
- JAK2 (Janus kinase 2)
- NR5A1 (nuclear receptor subfamily 5 group A member 1)
- GALR3 (galanin receptor 3)
- ESR1 (estrogen receptor 1): Potency 30.4199 uM
- TDP1 (tyrosyl-DNA phosphodiesterase 1): Potency 0.0075 uM; Potency 0.0082 uM; Potency 0.0092 uM; Potency 0.0094 uM
- YES1 (YES proto-oncogene 1, Src family tyrosine kinase): Potency 79.2586 uM
- MDM4 (MDM4 regulator of p53)
- NFE2L2 (NFE2 like bZIP transcription factor 2): Potency 0.013 uM; Potency 5.8048 uM
- DRD3 (dopamine receptor D3)
- MDM2 (MDM2 proto-oncogene)
